microRNA set: biogenic amine metabolic process (GO:0006576)
Species: Rattus norvegicus
Database: miEAA, GO Annotations indirect mature

microRNAs (1):
- rno-miR-132-3p
